Organism: Danio rerio
Source: Gene Ontology annotations
Aspect: biological process
Evidence codes: IBA biological aspect of ancestor; IMP mutant phenotype

Genes annotated directly (1):
- ptch2 (patched 2): acts upstream of or within, IMP PMID:18479681

Genes annotated directly: involved in, IBA (5):
hoxa9a, hoxa9b, hoxb9a, hoxc9a, hoxd9a

Further genes annotated to more specific terms (1):
efhc2

GO term: proximal/distal pattern formation
The regionalization process in which specific areas of cell differentiation are determined along a proximal/distal axis. The proximal/distal axis is defined by a line that runs from main body (proximal end) of an organism outward (distal end).
Identifier: GO:0009954
Parent terms: is a regionalization
Child terms with annotated genes: proximal/distal pattern formation involved in nephron development (1)
